Organism: Homo sapiens
Source: ChEA3 tissue library, pancreas
Content: genes co-expressed with the factor in samples of this tissue

Co-expressed genes (300):
BCL11B CASP1 SH2D2A GIMAP2 CTB-159G17.4 CST7 TBC1D31 TASL CD2 LYL1 MATK BANP GVINP1 TIPE2 KLF1 FYB1 PRF1 ARRB2 TNFSF8 SCLT1 SKAP1 MEFV PSTPIP1 PYHIN1 CD3D
ARHGDIB GIMAP1 STK4 AC005086.3 FAM78A SLA PYCARD NCR1 NINJ2 RAB8A RBL1 GNLY RCSD1 BIN2 GZMH CRTAM CCDC18 PIK3CG PHOSPHO1 RASGRP4 APBB1IP KLRB1 GZMA CALHM6 ZFP91-CNTF
C1orf162 WAS FLI1 JAML PRKCB CD244 STK17B C19orf38 PLEK IFIT1B SPTA1 C1orf115 TRIM58 PIP4K2A CYTIP LCP2 IRF8 AOAH CD28 PSTPIP2 DOCK8 TRGC2 ARL11 RILP SLAMF6
FCN1 H4C13 FLACC1 ANP32B TFEC SNX20 AIF1 GIMAP4 CA1 KRT1 FPR1 P2RY13 MYL4 NKG7 FGR AC009950.1 ABI3 TBX21 FCER1G WIPF1 ANO2 CASP5 C17orf67 CCL14 TRIM10
GZMB GIMAP7 STAP1 TXK IRAG2 NCKAP1L H2BC14 EPB42 AL078584.1 DEF6 GIMAP8 CLEC2B CTD-2547E10.6 SIGLEC9 GPR65 CTSG DOCK2 SEPTIN6 TAOK3 TRAC IL2RB ZNF366 ICAM3 BTK CD160
NFE2 TYROBP CEACAM21 STK10 CD52 GIMAP6 GIMAP5 SP140 LILRA1 FCGR3A RNASE2 TPO UBASH3A DOK2 H2AC14 NCF1 CD48 GPSM3 EVI2B TRAT1 LSP1 PIK3R5 SASH3 FAR2 AHSP
IKZF1 FAM107A XXBAC-BCX360G3.2 XXBAC-BPG554J19.2 RNF168 PLAC8 H3C11 ARHGAP15 FASLG NCF4 IPCEF1 AC079325.6 DMC1 GPR174 ARHGAP25 ERG TRAF3IP3 ZNF75A NIN IL16 CTSW THEMIS GMFG APOBEC3D ARHGAP9
PTPN6 CD53 BARD1 TAGAP MPEG1 MEOX2 HCLS1 CEP128 LYN MYO1G SH3BGRL3 PTPN22 GYPA H2AC8 GAPT RP11-75L1.2 RBM38 CX3CR1 RASSF2 RASSF3 HBM SPIC CD1D SH2D1A HCK
RIPOR2 SH2D1B MEF2C GPR18 CSK MOB3A CLEC10A AC013264.1 FABP4 EPB41 UPF2 TAL1 EVI2A HVCN1 PILRA IKZF3 SIGLEC17P CLEC7A TMEM71 MORC3 BCL2A1 CARD8 SKA3 STARD5 DOK3
ZNF831 PTPRC CD300E AKNA APOBEC3G GNGT2 H4C6 LAX1 MYO1F MNDA KLRC4-KLRK1 P2RY10 AIM2 CXCR2 RNASE6 LCP1 S100A12 BTLA FGFBP2 GYPC IL18RAP NCF1B GAB3 ARHGEF6 KLRG1
CLEC4A CELF2 CD3E H1-3 BCL2L2-PABPN1 TRGV8 RP11-206L10.8 POLE2 ZEB2 DISC1 RP11-632K20.7 STX11 SIGLEC7 MAX PTPRCAP LST1 LY86 FGL2 BANK1 HBD NPL APOL3 SKAP2 CXCR1 CEACAM3
ARHGAP19-SLIT1 NFATC3 CCR2 CLEC12A SLFN14 RGS10 H2BC15 FAM30C AQP9 SPI1 CD247 H3C10 HBA2 HACD4 LRRK2 NMI PTPN12 FCRL6 TRIM34 PRKCQ H2AC16 C11orf21 PREX2 INPP5D TNFSF13B

Transcription factor: MYB (MYB proto-oncogene, transcription factor)
